Gene list: TG(20:3n6/18:3(6Z,9Z,12Z)/20:3n6)
Species: Homo sapiens
Database: Harmonizome dataset HMDB Metabolites of Enzymes
Link: http://www.hmdb.ca/metabolites/HMDB53845
Set type: metabolite
Association: protein-metabolite associations by manual literature curation
Measurement: association by literature curation

Genes (34):
- APOA1 (apolipoprotein A1)
- APOA4 (apolipoprotein A4)
- APOA5 (apolipoprotein A5)
- APOB (apolipoprotein B)
- APOC3 (apolipoprotein C3)
- APOE (apolipoprotein E)
- CD36 (CD36 molecule (CD36 blood group))
- CEL (carboxyl ester lipase)
- CES1 (carboxylesterase 1)
- CETP (cholesteryl ester transfer protein)
- CPT1A (carnitine palmitoyltransferase 1A)
- CPT1B (carnitine palmitoyltransferase 1B)
- CPT2 (carnitine palmitoyltransferase 2)
- DGAT1 (diacylglycerol O-acyltransferase 1)
- DGAT2 (diacylglycerol O-acyltransferase 2)
- LIPA (lipase A, lysosomal acid type)
- LIPC (lipase C, hepatic type)
- LIPE (lipase E, hormone sensitive type)
- LIPF (lipase F, gastric type)
- LIPG (lipase G, endothelial type)
- LPL (lipoprotein lipase)
- MGLL (monoglyceride lipase)
- MOGAT1 (monoacylglycerol O-acyltransferase 1)
- MOGAT2 (monoacylglycerol O-acyltransferase 2)
- MOGAT3 (monoacylglycerol O-acyltransferase 3)
- MTTP (microsomal triglyceride transfer protein)
- P4HB (prolyl 4-hydroxylase subunit beta)
- PLB1 (phospholipase B1)
- PNLIP (pancreatic lipase)
- PNLIPRP1 (pancreatic lipase related protein 1)
- PNLIPRP2 (pancreatic lipase related protein 2 (gene/pseudogene))
- PNPLA3 (patatin like domain 3, 1-acylglycerol-3-phosphate O-acyltransferase)
- PNPLA4 (patatin like domain 4, phospholipase and triacylglycerol lipase)
- SLC27A1 (solute carrier family 27 member 1)
